loxapine
Rattus norvegicus, DrugCentral

Targets (9):
- Htr7 (5-hydroxytryptamine receptor 7): pKi 7.37; gpcr
- Htr2a (5-hydroxytryptamine receptor 2A): pIC50 8.22; gpcr
- Adra1d (adrenoceptor alpha 1D): pIC50 7.74; gpcr
- Adra1b (adrenoceptor alpha 1B): pIC50 7.74; gpcr
- Drd2 (dopamine receptor D2): pKi 7.68; gpcr
- Htr2c (5-hydroxytryptamine receptor 2C): pIC50 6; gpcr
- Hrh1 (histamine receptor H 1): pIC50 6; gpcr
- Htr6 (5-hydroxytryptamine receptor 6): antagonist; pKi 7.8; gpcr
- Adra1a (adrenoceptor alpha 1A): pIC50 7.74; gpcr
